Organism: Rattus norvegicus
Source: Rat Genome Database disease ontology annotations
Evidence codes: ISO sequence orthology

Genes annotated directly (1):
- Hoxc13 (homeobox C13): ISO from OMIM; ISO from ClinVar PMID:25741868

Disease: ectodermal dysplasia 9
A pure hair and nail ectodermal dysplasia that has material basis in homozygous or compound heterozygous mutation in the HOXC13 gene on chromosome 12q13.13.
Identifier: DOID:0111656
Synonyms: ECTD9; ectodermal dysplasia 9, hair/nail type; HOXC13-related disorder
Parent terms: is a autosomal recessive disease; is a pure hair and nail ectodermal dysplasia
